Organism: Homo sapiens
Source: GenCC gene-disease validity submissions

Genes (1):
- LMNA (lamin A/C): definitive (autosomal dominant, Ambry Genetics); definitive (autosomal dominant, ClinGen) PMID:10580070 PMID:11561226; supportive (autosomal dominant, Orphanet) PMID:20301717; definitive (autosomal dominant, G2P) PMID:10580070 PMID:10662742

Disease: dilated cardiomyopathy 1A
Identifier: MONDO:0007269
